Gene-disease associations from all sources, text mining included, DisGeNET
Organism: Homo sapiens

Viral infection-induced rhabdomyolysis: DGUOK
Viral keratitis: TLR8, HAMP, TLR10, LEAP2
Viral meningoencephalitis: GFAP, CCL2
Viral upper respiratory tract infection: IL11
Viral uveitis: IL6, IL10, RIEG2, DCPS, SLURP1
Visceral Crisis: ERBB2, CYP19A1
Visceral Myopathy, Familial: ACTG2, ACTB
Visceral Neuropathy, Familial, Autosomal Dominant: ACTG2
Visceral myopathy familial external ophthalmoplegia: TYMP, RRM2B
Visceral reflex: PHOX2B
Visceromegaly: LIPA, CTSA, DIS3L2
Vision Impairment and Blindness: HTRA1
Visual acuity light perception with projection: LRP5
Visual acuity test abnormality: NF2, PDGFB, POU3F4, SMARCB1, SUFU
Visual acuity, no light perception: APC
Visual discomfort: CPLANE1
Visual fixation instability: ITPR1, CLP1, SLC39A8
Visual impairment and blindness (excl colour blindness): RS1, TGFBI, VEGFA
Visual phenomena: AQP4
Visuospatial deficit: APOE
Vitamin A measurement: FFAR4
Vitamin B Deficiency: AGXT
Vitamin B6 measurement: ADCYAP1R1, ALPL, ZNF608, NBPF3, NBPF2P
Vitamin D Dependent Rickets 2: PTPN2
Vitamin D Hydroxylation-Deficient Rickets, Type 1B: CYP2R1, CYP27B1
Vitamin D-Dependent Rickets, Type 2A: VDR, CYP27B1
Vitamin E Assay: SCARB1, CYP4F2, ZPR1
Vitamin K Assay: CTNNA2, CYP4F2, ZPR1
Vitamin K Deficiency Bleeding: VKORC1
Vitamin measurement: ZPR1, TM6SF2, FIGN, NBPF2P
Vitelliform-like macular lesions: IMPG1, PRPH2, BEST1, IMPG2
Vitreomacular traction: PLXNA2, CREB3L1, VEGFA
Vitreomacular traction syndrome: PLXNA2
Vitreoretinal dystrophy: FBLN1
Vitreoretinopathy with Phalangeal Epiphyseal Dysplasia: COL2A1
Vitreous Detachment: SLC20A2
Vitreous degeneration: COL2A1, COL11A1, KCNJ13
Vitreous floaters: ARL3, COL2A1, HLA-A, TTR
Vitritis: COX7B, HCCS, HLA-A, NDUFB11, TRBV20OR9-2
Vocal tremor: ANO3
